Organism: Homo sapiens
Source: Enrichr library DisGeNET
Set type: genes associated with a disease
Resource: https://www.disgenet.org

Genes (20):
- CPP (ceruloplasmin pseudogene)
- CYP19A1 (cytochrome P450 family 19 subfamily A member 1)
- ERBB3 (erb-b2 receptor tyrosine kinase 3)
- FOXJ1 (forkhead box J1)
- KISS1 (KiSS-1 metastasis suppressor)
- KISS1R (KISS1 receptor)
- LEP (leptin)
- LEPR (leptin receptor)
- MKRN3 (makorin ring finger protein 3)
- NPVF (neuropeptide VF precursor)
- OPRM1 (opioid receptor mu 1)
- P2RX3 (purinergic receptor P2X 3)
- PCGF3 (polycomb group ring finger 3)
- S1PR3 (sphingosine-1-phosphate receptor 3)
- SHC3 (SHC adaptor protein 3)
- SMARCB1 (SWI/SNF related BAF chromatin remodeling complex subunit B1)
- STC1 (stanniocalcin 1)
- TP53 (tumor protein p53)
- TTR (transthyretin)
- TWIST1 (twist family bHLH transcription factor 1)

Gene list: Choroid Plexus Papilloma
